GO term: oxysterol binding
Species: Mus musculus
Database: Gene Ontology annotations
Description: Binding to oxysterol, an oxidized form of cholesterol.
Identifier: GO:0008142
Parent terms: is a sterol binding
Aspect: molecular function
Evidence codes: IBA biological aspect of ancestor; IDA direct assay; IEA electronic annotation; IMP mutant phenotype; ISO sequence orthology; ISS sequence or structural similarity; NAS non-traceable author statement

Genes annotated directly (15):
- Cav1 (caveolin 1, caveolae protein): enables, IMP PMID:34799735
- Ephx1 (epoxide hydrolase 1, microsomal): enables, IMP PMID:34799735
- Gas1 (growth arrest specific 1): enables, IMP PMID:34799735
- Gpr141 (G protein-coupled receptor 141): enables, IEA
- Gpr141b (G protein-coupled receptor 141B): enables, IEA
- Gpr183 (G protein-coupled receptor 183): enables, IDA PMID:21796211; IEA; IBA; ISO
- Insig1 (insulin induced gene 1): enables, IEA; ISO
- Insig2 (insulin induced gene 2): enables, ISS; IEA; ISO
- Rora (RAR-related orphan receptor alpha): enables, ISS; IBA; IEA; ISO
- Rorc (RAR-related orphan receptor gamma): enables, IBA; ISO
- Smo (smoothened, frizzled class receptor): enables, IDA PMID:16707575; IDA PMID:17200122; IDA PMID:22231273; IDA PMID:23831757; 2 more
- Tmem97 (transmembrane protein 97): enables, IMP PMID:34799735
- Vdac1 (voltage-dependent anion channel 1): enables, IMP PMID:34799735
- Vdac2 (voltage-dependent anion channel 2): enables, IMP PMID:34799735
- Vma12 (vacuolar ATPase assembly factor VMA12): enables, IMP PMID:34799735

Complexes and other annotated entities (4):
- RXRalpha-LXRbeta nuclear hormone receptor complex: enables, NAS PMID:25271621
- RXRalpha-LXRalpha nuclear hormone receptor complex: enables, NAS PMID:25271621
- RXRbeta-LXRalpha nuclear hormone receptor complex: enables, NAS PMID:25271621
- RXRbeta-LXRbeta nuclear hormone receptor complex: enables, NAS PMID:25271621
